Organism: Mus musculus
Source: Alliance of Genome Resources disease annotations
Evidence codes: IEA electronic annotation

Associated genes (1):
- Zbtb24 (zinc finger and BTB domain containing 24): implicated via orthology, IEA based on zbtb24 (Dre)

Further genes annotated to more specific terms (3):
- Hells (helicase, lymphoid specific)
- Cdca7 (cell division cycle associated 7)
- Dnmt3b (DNA methyltransferase 3B)

Disease: immunodeficiency-centromeric instability-facial anomalies syndrome
A syndrome characterized by immunodeficiency, rearrangements in the vicinity of the centromeres of chromosomes 1, 9, and 16 and facial anomalies in most cases.
Identifier: DOID:0090007
Synonyms: centromeric instability, immunodeficiency syndrome; ICF syndrome; immunodeficiency syndrome, variable
Parent terms: is a autosomal recessive disease; is a primary immunodeficiency disease; is a Chromosome Aberrations; is a Craniofacial Abnormalities
Child terms with annotated genes: immunodeficiency-centromeric instability-facial anomalies syndrome 1 (1); immunodeficiency-centromeric instability-facial anomalies syndrome 2 (1); immunodeficiency-centromeric instability-facial anomalies syndrome 3 (1); immunodeficiency-centromeric instability-facial anomalies syndrome 4 (1)
